Organism: Canis lupus familiaris
Source: Gene Ontology annotations
Aspect: biological process
Evidence codes: IBA biological aspect of ancestor; IEA electronic annotation

Genes annotated directly (1):
- PP2D1 (protein phosphatase 2C like domain containing 1): involved in, IBA

Genes annotated directly: involved in, IEA (24):
APOE CAV3 CBLC CDK12 DAG1 DUSP1 DUSP10 DUSP29 DUSP3 DUSP6 DUSP8 DUSP9 GBA1 LAX1 PIK3R2 PRKCD PSMD10 SH2B3 SH3GL2 SMPD1 SPRED1 SPRED2 SPRED3 TRIB3

Genes annotated directly: involved in, IBA; IEA (10):
- A0A8I3NV65
- DUSP13B (dual specificity phosphatase 13B)
- DUSP16 (dual specificity phosphatase 16)
- DUSP2 (dual specificity phosphatase 2)
- DUSP26 (dual specificity phosphatase 26)
- DUSP4 (dual specificity phosphatase 4)
- DUSP5 (dual specificity phosphatase 5)
- PEBP1 (phosphatidylethanolamine binding protein 1)
- PPEF2 (protein phosphatase with EF-hand domain 2)
- STYXL2 (serine/threonine/tyrosine interacting like 2)

Further genes annotated to more specific terms (46):
AIDA, ATF3, C3orf33, CYLD, DACT1, DLG1, DSG3, EMILIN1, EPHA4, EPHB2, EZR, F2RL1, FBLN1, FKTN, FOXM1, FOXO1, GBP1, GPER1, GPS2, HDAC3, ITCH, ITGB1BP1, KLHL31, MEN1, MYC,
NCOR1, NHERF1, NLRP6, PHB1, PIN1, PRMT1, PSCA, PTPN1, PTPN2, PTPN22, PTPRC, QARS1, RANBP9, RGS2, SMAD4, SPRY1, SPRY2, SPRY3, SPRY4, TLR4, TNIP1

GO term: negative regulation of MAPK cascade
Any process that stops, prevents, or reduces the frequency, rate or extent of signal transduction mediated by the MAPKKK cascade.
Identifier: GO:0043409
Synonyms: down regulation of MAPK cascade; down regulation of MAPKKK cascade; down-regulation of MAPK cascade; down-regulation of MAPKKK cascade; downregulation of MAPK cascade; downregulation of MAPKKK cascade
Parent terms: is a regulation of MAPK cascade; is a negative regulation of intracellular signal transduction
Regulates: negatively regulates MAPK cascade
Child terms with annotated genes: negative regulation of stress-activated MAPK cascade (4); negative regulation of MAP kinase activity (1); negative regulation of JNK cascade (15); negative regulation of ERK1 and ERK2 cascade (34); negative regulation of p38MAPK cascade (7)
